bile acid transmembrane transporter activity
Xenopus tropicalis, Gene Ontology annotations

Enables the transfer of bile acid from one side of a membrane to the other. Bile acids are any of a group of steroid carboxylic acids occurring in bile, where they are present as the sodium salts of their amides with glycine or taurine.

Identifier: GO:0015125
Parent terms: is a carboxylic acid transmembrane transporter activity; is a lipid transmembrane transporter activity
Child terms with annotated genes: bile acid:sodium symporter activity (5)
Aspect: molecular function
Evidence codes: IBA biological aspect of ancestor; IEA electronic annotation

Genes annotated directly (4):
- abcb11.2 (ATP binding cassette subfamily B member 11, gene 2): enables, IEA
- slco1a2 (solute carrier organic anion transporter family member 1A2): enables, IBA
- slco1b3 (solute carrier organic anion transporter family member 1B3): enables, IBA
- slco1c1 (solute carrier organic anion transporter family member 1C1): enables, IBA

Further genes annotated to more specific terms (5):
slc10a1, slc10a2, slc10a3, slc10a4, slc10a6
